GO term: positive regulation of release of cytochrome c from mitochondria
Species: Xenopus laevis
Database: Gene Ontology annotations
Description: Any process that increases the rate, frequency or extent of release of cytochrome c from mitochondria, the process in which cytochrome c is enabled to move from the mitochondrial intermembrane space into the cytosol, which is an early step in apoptosis and leads to caspase activation.
Identifier: GO:0090200
Parent terms: is a positive regulation of organelle organization; is a regulation of release of cytochrome c from mitochondria
Regulates: positively regulates release of cytochrome c from mitochondria
Aspect: biological process
Evidence codes: IEA electronic annotation

Genes annotated directly (1):
- XB22065716.L (uncharacterized XB22065716 L homeolog): acts upstream of or within, IEA
